# porokeratosis

Organism: Rattus norvegicus
Source: Alliance of Genome Resources disease annotations
Evidence codes: IEA electronic annotation

A heritable disorder of faulty keratinization characterized by the proliferation of abnormal clones of KERATINOCYTES and lesions showing varying atrophic patches surrounded by an elevated, keratotic border. These keratotic lesions can progress to overt cutaneous neoplasm. Several clinical variants are recognized, including porokeratosis of Mibelli, linear porokeratosis, disseminated superficial actinic porokeratosis, palmoplantar porokeratosis, and punctate porokeratosis.

Associated genes (5):
- Pmvk (phosphomevalonate kinase): implicated via orthology, IEA based on PMVK (Hsa)
- Fdps (farnesyl diphosphate synthase): implicated via orthology, IEA based on FDPS (Hsa)
- Slc17a9 (solute carrier family 17 member 9): implicated via orthology, IEA based on SLC17A9 (Hsa)
- Mvd (mevalonate diphosphate decarboxylase): implicated via orthology, IEA based on MVD (Hsa)
- Mvk (mevalonate kinase): implicated via orthology, IEA based on MVK (Hsa)

Identifier: DOID:3805
Synonyms: disseminated superficial actinic porokeratosis; linear porokeratosis; palmoplantar porokeratosis; punctate porokeratosis
Parent terms: is a keratosis; is a Genetic Skin Diseases
